# cytokine binding

Organism: Xenopus laevis
Source: Gene Ontology annotations
Aspect: molecular function
Evidence codes: IEA electronic annotation; ISO sequence orthology

Binding to a cytokine, any of a group of proteins that function to control the survival, growth and differentiation of tissues and cells, and which have autocrine and paracrine activity.

Genes annotated directly (1):
- fzd4.S (frizzled class receptor 4 S homeolog): enables, ISO PMID:11044615

Genes annotated directly: enables, IEA (4):
kit.L, cxcr4.L, cxcr4.S, kit.S

Further genes annotated to more specific terms (9):
ackr3.L, ackr3.S, ackr4.L, bmpr2.S, cd74.L, cd74.S, cer1.S, grem1.L, klhl20.L

Identifier: GO:0019955
Parent terms: is a protein binding
Child terms with annotated genes: chemokine binding (3); interferon binding (1); macrophage migration inhibitory factor binding (2); BMP binding (3)
